# HP_FOCAL_T2_HYPERINTENSE_BASAL_GANGLIA_LESION

Organism: Homo sapiens
Source: MSigDB 2026.2.Hs, Human Phenotype Ontology

Focal T2 hyperintense basal ganglia lesion. A lighter than expected T2 signal on magnetic resonance imaging (MRI) of the basal ganglia. This term refers to a localized hyperintensity affecting a particular region of the basal ganglia. [https://orcid.org/0000-0002-0736-9199]

Members (29):
- ALG2 (ALG2 alpha-1,3/1,6-mannosyltransferase)
- ASL (argininosuccinate lyase)
- ETHE1 (ETHE1 persulfide dioxygenase)
- GFAP (glial fibrillary acidic protein)
- IARS2 (isoleucyl-tRNA synthetase 2, mitochondrial)
- LRPPRC (leucine rich pentatricopeptide repeat containing)
- MECR (mitochondrial trans-2-enoyl-CoA reductase)
- MT-ATP6 (mitochondrially encoded ATP synthase 6)
- MT-ND1 (mitochondrially encoded NADH dehydrogenase 1)
- MT-ND2 (mitochondrially encoded NADH dehydrogenase 2)
- MT-ND3 (mitochondrially encoded NADH dehydrogenase 3)
- MT-ND4 (mitochondrially encoded NADH dehydrogenase 4)
- MT-ND5 (mitochondrially encoded NADH dehydrogenase 5)
- MT-ND6 (mitochondrially encoded NADH dehydrogenase 6)
- MT-TK (mitochondrially encoded tRNA lysine)
- MT-TL1 (mitochondrially encoded tRNA leucine 1 (UUA/G))
- MT-TV (mitochondrially encoded tRNA valine)
- MT-TW (mitochondrially encoded tRNA tryptophan)
- NDUFS1 (NADH:ubiquinone oxidoreductase core subunit S1)
- NDUFS4 (NADH:ubiquinone oxidoreductase subunit S4)
- NOTCH3 (notch receptor 3)
- PDE10A (phosphodiesterase 10A)
- PDHA1 (pyruvate dehydrogenase E1 subunit alpha 1)
- PDSS2 (decaprenyl diphosphate synthase subunit 2)
- PRNP (prion protein (Kanno blood group))
- SCO2 (synthesis of cytochrome C oxidase 2)
- SPG11 (SPG11 vesicle trafficking associated, spatacsin)
- SUCLG1 (succinate-CoA ligase GDP/ADP-forming subunit alpha)
- TACO1 (translational activator of cytochrome c oxidase I)

Exact source: HP:0007183
